dopaminergic neuron differentiation
Drosophila melanogaster, Gene Ontology annotations

The process in which a neuroblast acquires the specialized structural and functional features of a dopaminergic neuron, a neuron that secretes dopamine.

Identifier: GO:0071542
Parent terms: is a neuron differentiation
Aspect: biological process
Evidence codes: IBA biological aspect of ancestor

Genes annotated directly (1):
- Manf (Mesencephalic astrocyte-derived neurotrophic factor): involved in, IBA
